# cyclin D1-CDK4 complex (GO:0097128)

Organism: Mus musculus
Source: miEAA, GO Annotations indirect mature

microRNAs (18):
- mmu-let-7b-5p
- mmu-miR-122-5p
- mmu-miR-129-5p
- mmu-miR-15a-5p
- mmu-miR-16-5p
- mmu-miR-1897-5p
- mmu-miR-195a-5p
- mmu-miR-208a-3p
- mmu-miR-208b-3p
- mmu-miR-302a-3p
- mmu-miR-329-3p
- mmu-miR-34a-5p
- mmu-miR-362-3p
- mmu-miR-449a-5p
- mmu-miR-491-5p
- mmu-miR-499-5p
- mmu-miR-692
- mmu-miR-758-3p
